JDP2 (Jun dimerization protein 2)
Homo sapiens, ChEA3 tissue library, breast

Content: genes co-expressed with the factor in samples of this tissue

Co-expressed genes (300):
FAM43A, TMEM120A, RNF187, JMJD8, CTRL, LMCD1, RNASEK-C17orf49, HIC1, CCDC74BP1, PRICKLE4, GRIN3B, CD93, PTCD1, ECI1, HMGN1P38, RP11-529J17.3, OLFML1, ANGPTL2, CASKIN1, FAM107A, TMT1A, YIPF2, GCC1, PALMD, CFD,
TCN2, EIF5AL1, NUDT17, RP11-356M20.2, RP11-542C16.2, CD34, KLF9, CLEC3B, FZD4, CPNE2, RPS6KA2, MIDN, RBP7, CLEC14A, CHST14, PLSCR4, FUZ, RAD9A, PHKG1, CDH5, PCOLCE, DPT, RP11-641D5.1, PDGFRL, GALNT15,
RUNX1T1, ITIH5, SNX21, C5AR1, PDGFRB, TMEM134, CBX6, SH2D7, SOX12, SLC4A1APP1, HSPB2-C11orf52, C15orf61, ECM2, CD36, CYGB, CPEB1, EBF1, CTD-2192J16.22, CARHSP1, ADGRL4, IRAK3, GAS7, SERPINF1, ALDH2, NFIA,
TLNRD1, LIN52, DGCR6, HSPA12B, MGC2752, SLC5A2, SHE, PECAM1, CD248, ARHGEF40, RP11-691N7.6, GATC, TMEM37, ARHGEF15, LYVE1, DBP, DIPK2B, JCAD, DDTL, GJA4, HLX, MEOX2, TEN1-CDK3, MMP19, C8orf82,
LILRB5, CENATAC, TEK, ZNF428, CABP7, MMACHC, RP11-315D16.2, RAC1, NPRL3, MFAP4, LDB2, VSIG4, UBE2I, SEMA3G, MAFB, PODN, MTND5P32, CHMP4B, PLTP, TTC28, FBLN1, SOX18, SLC15A3, AC007192.4, HSPB6,
SERF2, BTNL9, RP11-694O4.1, MGMT, CLIC2, CADPS, PCDH12, NACA4P, CLDN5, ACVRL1, SVEP1, RPL17-C18orf32, ASB15, CD300LG, INHBB, CAPN12, ADGRA2, SERPING1, WIPF3, ATOH8, SIDT2, ZNF423, NUDT16, CD302, PTPRB,
SOD3, NR6A1, P2RX5-TAX1BP3, PLVAP, MXD3, FOLR2, RNASE1, FLT1, MSRB2, ME2, RAMP2, RPL12P13, SYNGR1, ZCCHC24, TMEM223, PLAC9, SPARCL1, MEOX1, PAICSP1, GOLM2, SLIT3, SCARA5, FSCN3, UBE2J2, ATG10,
GIMAP6, ANGPTL1, DCN, CCDC80, STAB1, NSUN5P2, COL6A3, GIMAP8, CXCL12, BRD3, RP11-461G12.2, NUMBL, CISD3, PMFBP1, PLCE1, DLL4, SLC2A4, POLR2E, TUSC1, RPL13AP3, ALDH6A1, SRP14, NEGR1, ADCY4, ADAMTS5,
RNF39, ROR2, PLPP1, IAH1, ANXA11, MPEG1, SMARCD3, ZFP36, LMO2, DDIT3, HOXC9, PLPP3, RP5-928E24.4, SLC48A1, RASIP1, PHC1, NPR1, RAB20, ALAD, GPR62, FBLN5, LSMEM2, C1R, APOLD1, LMOD1,
VKORC1L1, CCL14, GIMAP1-GIMAP5, ADAMTS2, LSM4, ENG, MXD4, RP11-886H22.1, PDZD7, MAP3K13, NID1, BRICD5, EBF2, ZBTB47, GSN, ADAM33, GPIHBP1, GTF2IP13, TBX15, PNPLA2, PCLAF, TIE1, HIP1, CCR10, SCARF1,
CIDEC, LPL, CAMK2N1, FGR, MMAB, NTNG1, LMOD3, DNAJC17, PALM, CCDC69, PPARA, S1PR1, TNFSF12-TNFSF13, HTRA3, HDDC3, RAB3IL1, FAM161B, FOXP1, RBM17, TSEN34, PTGIS, PAQR4, ZC3H18, IFITM2, TWIST1,
EMCN, MLXIPL, SCYL3, CEBPA, TNS2, JAM2, KANK2, ECSCR, RP11-255B23.1, MKNK2, C1QTNF5, TREM1, MGLL, SPRY1, SCARF2, PHYKPL, PLEKHO2, ANKRD9, FPR1, VSIR, MXRA8, TNS1, RPL23AP31, CRISPLD2, RP5-1052I5.2
